Organism: Homo sapiens
Source: ChEA3, ARCHS4 co-expression library
Content: the 300 genes whose expression follows the factor's most closely across public RNA-seq samples

Co-expressed genes (300):
ZSCAN10, VRTN, LIN28A, SEPHS1, DNMT3B, LRRK1, TRIM71, CLDN6, PHC1, PODXL, TENT5B, C13orf42, CYP2S1, HHLA1, GPC4, ABHD12B, RCC2, RBPMS2, EPHA1, SLC7A3, SALL2, ZFP42, PRDM14, FZD7, HES3,
PHC1P1, CECR2, SEMA6A, GPR176, JARID2, HMGA1, APELA, ARID3B, TEAD2, DPPA4, NANOG, IGF2BP3, RCOR2, CNMD, IGF2BP1, L1TD1, LOC102724560, CRIPTO, USP44, VASH2, TRIM28, LRRN1, CD24, SLC16A1, NLN,
FBN3, MFGE8, FGFR1, SALL4, TCF7L1, LARGE2, NACC1, RRAS2, CBX2, TERF1, NLGN4X, GLDC, ZIC3, IPO5, NASP, SINHCAF, PCDH1, FRAS1, AKIRIN1, MSH2, USP9X, PDPN, COL26A1, AASS, N4BP3,
ETV4, USP28, KLRG2, TEAD4, UGP2, PARP1, PSIP1, SMARCC1, SERBP1, PAICS, PFAS, ANOS1, HNRNPAB, UNG, BEND4, NFE2L3, UTF1, MTA3, MDN1, TKT, FOXD3, CLN8, HNRNPA1, MSH6, HMGB3,
GJA1, LIN28B, WWC2, NKX1-2, ZNF589, KDM1A, CHAF1A, KIF26A, CDC25A, KLHDC7A, MAD2L2, CBS, PHGDH, LAPTM4B, POLR3G, WDHD1, BUB1B, F11R, JADE1, PRMT1, CARM1, HNRNPM, SNRPN, RPL39L, XRCC5,
G3BP1, PGAM1, ESRP1, NPM1, ILF3, MYBL2, RAB15, EPHB4, CGNL1, PAWR, LMNB1, SFRP2, SPRY4, AHCY, NT5DC2, USO1, HSP90AB1, SOX13, ADAMTS19, LMNB2, DESI2, HSPD1, AIF1L, ZIC5, DAZAP1,
DBN1, RPSA, NUCLEOLIN, XPO1, MID1IP1, ALPL, HTR7, CDCA7L, PLCB3, TUBB, MCM5, G3BP2, CRYM, MCM3, NPM3, HSD17B4, SAE1, SOX2, SMO, PPM1B, ROR1, FOXH1, PLA2G3, MYH10, CAD,
TCF3, HNRNPC, BEND3, KDM2B, SFRP1, MRS2, HNRNPL, CCT4, CARHSP1, ZNF532, THY1, PELP1, BUB1, HNRNPD, SERPINH1, VN1R87P, ERCC2, ARMCX2, NANOGP8, NUP205, GULP1, FBXL19, DSCC1, RIMS4, CDCA5,
AEN, TUNAR, VCL, ICMT, PALM3, TCOF1, SYT6, EEF2, GINS1, QSER1, ACVR2B, CSE1L, CEBPZ, MLEC, COL18A1, UBFD1, JPT2, TMEFF1, PRPS1, CACHD1, FGF4, SMARCD1, NLRP2, ZNF219, RBPMS,
IGLON5, TTLL12, EIF3C, ANAPC1, GATAD2A, SNRPA, DPYSL3, RBM12, NSD1, GABRB3, CTBP2, SUPT16H, FSCN1, MAGEB17, LARP1, UBE2K, MCM6, LLGL1, KDM4A, NALF2, ADD2, LARS1, DSG2, ADGRL2, EXTL3,
CIB2, PPP1CC, QPRT, GFPT2, ADAMTS7, EPHX3, EIF2AK4, ATXN3, EHMT2, PSAT1, RAB17, SLC39A1, ANKS6, SALL1, LRPPRC, SSRP1, ARHGEF19, GLI2, PIF1, CCNA2, PRKCI, KNOP1, GRID2, GJC1, TRIML2,
KPNB1, NONO, CENPH, POLD1, SRSF1, KCNK5, GTF3C1, MTHFD1, EEF1A1, RPLP0, TET1, BCL2L12, TICRR, KIFC1, POU5F1P3, SMPDL3B, PCSK9, NR6A1, RMI2, LIG3, LPCAT1, WDR5, HNRNPA2B1, MED14, RAC3

Transcription factor: POU5F1 (POU class 5 homeobox 1)
